Organism: Mus musculus
Source: TFLink, small-scale evidence

Targets (5):
- Ebf1 (early B cell factor 1): inferred by curator [TRRUST]; PMID 29087512, 16766714
- Fgf10 (fibroblast growth factor 10): inferred by curator [TRRUST]; PMID 25109552, 29087512
- Nab2 (Ngfi-A binding protein 2): inferred by curator [TRRUST]; PMID 29087512, 18096076
- Pomc (pro-opiomelanocortin-alpha): inferred by curator [TRRUST]; PMID 21622576, 29087512
- Th (tyrosine hydroxylase): inferred by curator [TRRUST]; PMID 20357122, 29087512

Transcription factor: Etv1 (ets variant 1)
